Cell type: Distal tubular cell, Kidney
Species: Mus musculus
Database: CellMarker 2.0
Papers: Single-Cell Profiling Reveals Sex, Lineage, and Regional Diversity in the Mouse Kidney. Developmental cell 2019 (PMID 31689386) | Graft immaturity and safety concerns in transplanted human kidney organoids. Experimental & molecular medicine 2019 (PMID 31776328) | Single-Cell Profiling of AKI in a Murine Model Reveals Novel Transcriptional Signatures, Profibrotic Phenotype, and Epithelial-to-Stromal Crosstalk. Journal of the American Society of Nephrology : JASN 2020 (PMID 33115917)
Tissue: Kidney
Condition: normal

Marker genes (4):
- Cdh1 (cadherin 1): experiment (PMID 31776328)
- Slc12a3 (solute carrier family 12, member 3): experiment (PMID 33115917)
- Slc12a1 (solute carrier family 12, member 1): experiment (PMID 31689386)
- Calb1 (calbindin 1): experiment (PMID 31689386)
